resistance to chemicals: increased (sphinganine)
Saccharomyces cerevisiae S288C, Saccharomyces Genome Database phenotype annotations

Parent terms: is a resistance to chemicals: increased

Genes whose perturbation gives this phenotype (2):
- LCB3 (sphinganine kinase LCB3): null, classical genetics PMID:9195906
- SUR2 (sphingosine hydroxylase): null, classical genetics PMID:11468289
